chorismate metabolic process
Pseudomonas aeruginosa PAO1, Gene Ontology annotations

The chemical reactions and pathways involving chorismate, the anion of (3R-trans)-3-((1-carboxyethenyl)oxy)-4-hydroxy-1,5-cyclohexadiene-1-carboxylic acid.

Identifier: GO:0046417
Synonyms: chorismate metabolism
Parent terms: is a dicarboxylic acid metabolic process
Child terms with annotated genes: chorismate biosynthetic process (9)
Aspect: biological process
Evidence codes: IBA biological aspect of ancestor; IDA direct assay; IEA electronic annotation

Genes annotated directly (3):
- PA5184 (chorismate mutase): involved in, IDA PMID:11532214; IEA; IBA
- pchB (isochorismate-pyruvate lyase): involved in, IEA; IBA
- pheA (bifunctional chorismate mutase/prephenate dehydratase): involved in, IEA

Further genes annotated to more specific terms (9):
aroE, PA1750, aroQ1, aroQ2, PA0244, PA2943, aroK, aroC, aroB
